Organism: Homo sapiens
Source: DGIdb

Targets (45):
- PKN1 (protein kinase N1): inhibitor; GuideToPharmacology
- MAP2K6 (mitogen-activated protein kinase kinase 6): inhibitor; GuideToPharmacology
- PHKG2 (phosphorylase kinase catalytic subunit gamma 2): inhibitor; GuideToPharmacology
- NOS1 (nitric oxide synthase 1): NCI
- MAP2K4 (mitogen-activated protein kinase kinase 4): inhibitor; GuideToPharmacology
- ANXA1 (annexin A1): NCI
- IKBKB (inhibitor of nuclear factor kappa B kinase subunit beta): TTD
- LATS1 (large tumor suppressor kinase 1): inhibitor; GuideToPharmacology
- EGFR (epidermal growth factor receptor): DTC
- IL2RA (interleukin 2 receptor subunit alpha): NCI
- MARCKSL1 (MARCKS like 1): NCI
- TNIK (TRAF2 and NCK interacting kinase): inhibitor; GuideToPharmacology
- GFAP (glial fibrillary acidic protein): NCI
- CHRM1 (cholinergic receptor muscarinic 1): modulator; GuideToPharmacology
- ITGAL (integrin subunit alpha L): NCI
- CAST (calpastatin): NCI
- CASP3 (caspase 3): DTC
- CHRM2 (cholinergic receptor muscarinic 2): modulator; GuideToPharmacology
- NOP2 (NOP2 nucleolar protein): NCI
- CCN2 (cellular communication network factor 2): NCI
- PAK2 (p21 (RAC1) activated kinase 2): inhibitor; GuideToPharmacology
- NFE2L2 (NFE2 like bZIP transcription factor 2): NCI
- PRKCI (protein kinase C iota): inhibitor; GuideToPharmacology
- PRKACB (protein kinase cAMP-activated catalytic subunit beta): inhibitor; GuideToPharmacology
- NPPC (natriuretic peptide C): NCI
- VDR (vitamin D receptor): NCI
- MAP2K1 (mitogen-activated protein kinase kinase 1): DTC
- DIABLO (diablo IAP-binding mitochondrial protein): NCI
- CXCL2 (C-X-C motif chemokine ligand 2): NCI
- SLC2A4 (solute carrier family 2 member 4): NCI
- IGF1R (insulin like growth factor 1 receptor): NCI
- DAPK1 (death associated protein kinase 1): inhibitor; GuideToPharmacology
- DDIT3 (DNA damage inducible transcript 3): NCI
- CAMK2B (calcium/calmodulin dependent protein kinase II beta): inhibitor; GuideToPharmacology
- APLN (apelin): NCI
- EIF2S1 (eukaryotic translation initiation factor 2 subunit alpha): NCI
- CSF2 (colony stimulating factor 2): NCI
- STK3 (serine/threonine kinase 3): inhibitor; GuideToPharmacology
- HIPK1 (homeodomain interacting protein kinase 1): inhibitor; GuideToPharmacology
- CHRM4 (cholinergic receptor muscarinic 4): modulator; GuideToPharmacology
- BIRC5 (baculoviral IAP repeat containing 5): NCI
- APOE (apolipoprotein E): NCI
- RECQL (RecQ like helicase): DTC
- LATS2 (large tumor suppressor kinase 2): inhibitor; GuideToPharmacology
- SLC1A1 (solute carrier family 1 member 1): NCI

Compound: STAUROSPORINE
